# mitochondrial pyruvate dehydrogenase (lipoamide) phosphatase complex

Organism: Drosophila melanogaster
Source: Gene Ontology annotations
Aspect: cellular component
Evidence codes: ISS sequence or structural similarity

A mitochondrial complex of a regulatory and catalytic subunit that catalyzes the dephosphorylation and concomitant reactivation of the alpha subunit of the E1 component of the pyruvate dehydrogenase complex. An example of this component is found in Mus musculus.

Genes annotated directly (2):
- CG3626 (uncharacterized protein): part of, ISS
- Pdp (Pyruvate dehydrogenase phosphatase): part of, ISS

Identifier: GO:0019910
Parent terms: is a pyruvate dehydrogenase (lipoamide) phosphatase complex; is a mitochondrial protein-containing complex; part of mitochondrial matrix
